Organism: Mus musculus
Source: Alliance of Genome Resources curated wild-type expression
Aspect: anatomical structure

Genes expressed here (548):
- Marcksl1: (TS22, RNA in situ) PMID:14681479
- Csl (citrate synthase like): (TS22, RNA in situ) PMID:14681479
- Fah: (TS22, RNA in situ) PMID:14681479
- Plcd3: (TS22, RNA in situ) PMID:14681479
- Mapk1: (TS22, RNA in situ) PMID:14681479
- Bambi (BMP and activin membrane-bound inhibitor): (TS22, RNA in situ) PMID:14681479
- Plcb3: (TS22, RNA in situ) PMID:14681479
- Hoxa2: (TS22, RNA in situ) PMID:14681479
- Ogt: (TS22, RNA in situ) PMID:14681479
- Tnrc6a: (TS22, RNA in situ) PMID:14681479
- Flot1: (TS22, RNA in situ) PMID:14681479
- Abcb10: (TS22, RNA in situ) PMID:14681479
- Mtmr6: (TS22, RNA in situ) PMID:14681479
- Hmgcs1: (TS22, RNA in situ) PMID:14681479
- Nek6 (NIMA (never in mitosis gene a)-related expressed kinase 6): (TS22, RNA in situ) PMID:14681479
- Efna3: (TS22, RNA in situ) PMID:14681479
- Mupc: (TS22, RNA in situ) PMID:14681479
- Lamc1: (TS22, RNA in situ) PMID:14681479
- Cox4i2: (TS22, RNA in situ) PMID:14681479
- Svop: (TS22, RNA in situ) PMID:14681479
- Skor1: (TS22, RNA in situ) PMID:18799476
- Pde4a: (TS22, RNA in situ) PMID:14681479
- Bmpr1a (bone morphogenetic protein receptor, type 1A): (TS22, RNA in situ) PMID:14681479
- Lsamp: (TS22, RNA in situ) PMID:14681479
- Dlx3: (TS22, RNA in situ) PMID:14681479
- Tomm70a: (TS22, RNA in situ) PMID:14681479
- Tle3: (TS22, RNA in situ) PMID:14681479
- Map2k4: (TS22, RNA in situ) PMID:14681479
- Lancl1: (TS22, RNA in situ) PMID:14681479
- Qtrt1: (TS22, RNA in situ) PMID:14681479
- Chrnb2: (TS22, RNA in situ) PMID:14681479
- Cbx5: (TS22, RNA in situ) PMID:14681479
- Mapkbp1: (TS22, RNA in situ) PMID:14681479
- Gbx2: (TS22, RNA in situ) PMID:18799476
- Pcyt1b: (TS22, RNA in situ) PMID:14681479
- Mxd1: (TS22, RNA in situ) PMID:14681479
- Dars1: (TS22, RNA in situ) PMID:14681479
- Cry2: (TS22, RNA in situ) PMID:14681479
- Kif5a: (TS22, RNA in situ) PMID:14681479
- Calm1: (TS22, RNA in situ) PMID:14681479
- Calm2: (TS22, RNA in situ) PMID:14681479
- Sik1: (TS22, RNA in situ) PMID:14681479
- Syt7: (TS22, RNA in situ) PMID:14681479
- Ppt1: (TS22, RNA in situ) PMID:14681479
- Tbr1: (TS22, RNA in situ) PMID:14681479
- Cd38: (TS22, RNA in situ) PMID:14681479
- Ankfn1: (TS28, knock-in reporter)
- Traf4: (TS22, RNA in situ) PMID:14681479
- Plcb1: (TS22, RNA in situ) PMID:14681479
- Dll1: (TS22, RNA in situ) PMID:14681479
- Gls: (TS22, RNA in situ) PMID:14681479
- Tpi1: (TS22, RNA in situ) PMID:14681479
- Plcl2: (TS22, RNA in situ) PMID:14681479
- AI606473: (TS22, RNA in situ) PMID:14681479
- Gm20186 (predicted gene, 20186): (TS22, RNA in situ) PMID:14681479
- Gusb (glucuronidase, beta): (TS22, RNA in situ) PMID:14681479
- Map3k2: (TS22, RNA in situ) PMID:14681479
- Syt1 (synaptotagmin I): (TS22, RNA in situ) PMID:14681479
- Npr2: (TS22, RNA in situ) PMID:14681479
- Tmeff1: (TS22, RNA in situ) PMID:14681479
- Abcc9: (TS22, RNA in situ) PMID:14681479
- Slc8a1 (solute carrier family 8 (sodium/calcium exchanger), member 1): (TS22, RNA in situ) PMID:14681479
- Galnt18: (TS22, RNA in situ) PMID:14681479
- Sod2 (superoxide dismutase 2, mitochondrial): (TS22, RNA in situ) PMID:14681479
- Sfrp4: (TS22, RNA in situ) PMID:14681479
- Neo1: (TS22, RNA in situ) PMID:14681479
- Chrnb4: (TS22, RNA in situ) PMID:17953485; (TS22, RNA in situ) PMID:14681479
- Magel2: (TS22, RNA in situ) PMID:18799476
- Fdps: (TS22, RNA in situ) PMID:14681479
- Ube2k: (TS22, RNA in situ) PMID:14681479
- Ywhah: (TS22, RNA in situ) PMID:14681479
- Chst2: (TS22, RNA in situ) PMID:14681479
- Rrm1: (TS22, RNA in situ) PMID:14681479
- Nfia: (TS22, RNA in situ) PMID:14681479
- Dtd1: (TS22, RNA in situ) PMID:14681479
- Tle1: (TS22, RNA in situ) PMID:14681479
- Pde8b: (TS22, RNA in situ) PMID:14681479
- Tac1: (TS22, RNA in situ) PMID:17953485; (TS22, RNA in situ) PMID:14681479
- Stmn3: (TS22, RNA in situ) PMID:14681479
- Fyn: (TS22, RNA in situ) PMID:14681479
- Cdo1 (cysteine dioxygenase 1, cytosolic): (TS22, RNA in situ) PMID:14681479
- Grm3: (TS22, RNA in situ) PMID:14681479; (TS22, RNA in situ) PMID:17953485
- Cd81: (TS22, RNA in situ) PMID:14681479
- Ca11: (TS22, RNA in situ) PMID:14681479
- Ogdh: (TS22, RNA in situ) PMID:14681479
- Pcp4: (TS22, RNA in situ) PMID:14681479
- Fh1: (TS22, RNA in situ) PMID:14681479
- Bcat2: (TS22, RNA in situ) PMID:14681479
- Pnpo: (TS22, RNA in situ) PMID:14681479
- Prkar1b (protein kinase, cAMP dependent regulatory, type I beta): (TS22, RNA in situ) PMID:14681479
- Bckdhb: (TS22, RNA in situ) PMID:14681479
- Pnck: (TS22, RNA in situ) PMID:14681479; (TS22, RNA in situ) PMID:17953485
- Melk: (TS22, RNA in situ) PMID:14681479
- Gmps: (TS22, RNA in situ) PMID:14681479
- Plxna3: (TS22, RNA in situ) PMID:14681479
- Galnt9 (polypeptide N-acetylgalactosaminyltransferase 9): (TS22, RNA in situ) PMID:14681479
- Prkcz: (TS22, RNA in situ) PMID:14681479
- Gucy1b1: (TS22, RNA in situ) PMID:14681479
- Hs6st2: (TS22, RNA in situ) PMID:14681479
- Cemip2: (TS22, RNA in situ) PMID:14681479; (TS22, RNA in situ) PMID:17953485
- St8sia1: (TS22, RNA in situ) PMID:14681479
- Lingo1 (leucine rich repeat and Ig domain containing 1): (TS24, immunohistochemistry) PMID:18186492
- Cdh8: (TS22, RNA in situ) PMID:14681479; (TS22, RNA in situ) PMID:17953485
- Synj1: (TS22, RNA in situ) PMID:14681479
- Cryzl1: (TS22, RNA in situ) PMID:14681479
- Slc4a8: (TS22, RNA in situ) PMID:14681479
- Pax6: (TS22, RNA in situ) PMID:17953485; (TS22, RNA in situ) PMID:14681479
- Kitl: (TS22, RNA in situ) PMID:14681479
- Got2: (TS22, RNA in situ) PMID:14681479
- Arf3: (TS22, RNA in situ) PMID:14681479
- Ocln: (TS22, RNA in situ) PMID:14681479
- Hecw1 (HECT, C2 and WW domain containing E3 ubiquitin protein ligase 1): (TS22, RNA in situ) PMID:14681479
- Psap: (TS22, RNA in situ) PMID:14681479
- Slc16a14: (TS22, RNA in situ) PMID:14681479
- L1cam: (TS22, RNA in situ) PMID:14681479
- Atp1b1: (TS22, RNA in situ) PMID:14681479
- Syt5: (TS22, RNA in situ) PMID:14681479
- Hadha: (TS22, RNA in situ) PMID:14681479
- Nrcam: (TS22, RNA in situ) PMID:14681479
- Prkaca: (TS22, RNA in situ) PMID:14681479
- Elk1: (TS22, RNA in situ) PMID:14681479
- Fhl1: (TS22, RNA in situ) PMID:14681479
- Slc32a1: (TS22, RNA in situ) PMID:14681479
- Slc30a1: (TS22, RNA in situ) PMID:14681479
- Prokr2: (TS22, RNA in situ) PMID:17959774
- Serpine2: (TS27, RNA in situ) PMID:8306878; (TS27, immunohistochemistry) PMID:8306878; 1 more
- Aco1: (TS22, RNA in situ) PMID:14681479
- Zfp788: (TS22, RNA in situ) PMID:14681479
- Ap2b1: (TS22, RNA in situ) PMID:14681479
- Erg: (TS22, RNA in situ) PMID:14681479
- Arg2: (TS22, RNA in situ) PMID:14681479
- Abca1: (TS22, RNA in situ) PMID:14681479
- Slc5a3: (TS22, RNA in situ) PMID:14681479
- Fabp3: (TS22, RNA in situ) PMID:14681479
- Abcc5: (TS22, RNA in situ) PMID:14681479
- Ncam2: (TS22, RNA in situ) PMID:14681479
- Pde1a: (TS22, RNA in situ) PMID:14681479
- Acaca: (TS22, RNA in situ) PMID:14681479
- Tcf4: (TS22, RNA in situ) PMID:14681479
- Pkia: (TS22, RNA in situ) PMID:14681479
- Gpt: (TS22, RNA in situ) PMID:14681479
- Arhgap11a (Rho GTPase activating protein 11A): (TS22, RNA in situ) PMID:14681479
- Epha4: (TS22, RNA in situ) PMID:14681479
- Runx1t1: (TS22, RNA in situ) PMID:14681479
- Adcy2: (TS22, RNA in situ) PMID:14681479
- Enc1: (TS22, RNA in situ) PMID:14681479
- Hs3st4: (TS22, RNA in situ) PMID:14681479
- Pfkfb4: (TS22, RNA in situ) PMID:14681479
- Grm1: (TS22, RNA in situ) PMID:17953485; (TS22, RNA in situ) PMID:14681479
- Ptgs1: (TS22, RNA in situ) PMID:14681479
- Gpr88: (TS22, RNA in situ) PMID:14681479
- Slc27a3: (TS22, RNA in situ) PMID:14681479
- Tecpr1: (TS22, RNA in situ) PMID:17953485
- Dpysl3: (TS22, RNA in situ) PMID:14681479
- Htr1a: (TS24, RNA in situ) PMID:16824687; (TS27, RNA in situ) PMID:16824687
- Zeb2: (TS22, RNA in situ) PMID:14681479
- Grin1: (TS22, RNA in situ) PMID:14681479; (TS22, RNA in situ) PMID:17953485
- Apbb1: (TS22, RNA in situ) PMID:14681479
- Pdgfra: (TS22, RNA in situ) PMID:14681479
- Ip6k2: (TS22, RNA in situ) PMID:14681479
- Pla2g4e: (TS22, RNA in situ) PMID:14681479
- Akap8: (TS22, RNA in situ) PMID:14681479
- Fgf14: (TS22, RNA in situ) PMID:14681479; (TS22, RNA in situ) PMID:17953485
- Tenm3: (TS22, RNA in situ) PMID:14681479
- Rps6ka2: (TS22, RNA in situ) PMID:14681479
- Pcdhg: (TS22, RNA in situ) PMID:14681479
- Atp6v0e2: (TS22, RNA in situ) PMID:14681479
- Lhx8: (TS23, RNA in situ) PMID:30377227
- Dnajb9: (TS22, RNA in situ) PMID:14681479
- Pafah1b2: (TS22, RNA in situ) PMID:14681479
- Ptprd: (TS22, RNA in situ) PMID:14681479
- Smpd3 (sphingomyelin phosphodiesterase 3, neutral): (TS22, RNA in situ) PMID:14681479
- Chrm4: (TS22, RNA in situ) PMID:14681479
- Sox11: (TS22, RNA in situ) PMID:14681479
- Hs6st1: (TS22, RNA in situ) PMID:14681479
- Dlx5: (TS22, RNA in situ) PMID:14681479
- Map3k12: (TS22, RNA in situ) PMID:14681479
- Nudt21: (TS22, RNA in situ) PMID:14681479
- Prdm12: (TS22, RNA in situ) PMID:14681479
- Mecp2: (TS22, RNA in situ) PMID:14681479
- Ntm: (TS22, RNA in situ) PMID:14681479
- Dclk2: (TS22, RNA in situ) PMID:14681479
- Adarb2: (TS22, RNA in situ) PMID:14681479
- Gapdh (glyceraldehyde-3-phosphate dehydrogenase): (TS22, RNA in situ) PMID:14681479
- Slc67a1: (TS22, RNA in situ) PMID:14681479
- Pdxp: (TS22, RNA in situ) PMID:14681479
- Elk3: (TS22, RNA in situ) PMID:14681479
- Pou3f3: (TS22, RNA in situ) PMID:14681479
- Foxm1: (TS22, RNA in situ) PMID:14681479
- Prickle1: (TS28, knock-in reporter) PMID:23420014
- Galnt17: (TS22, RNA in situ) PMID:14681479
- Itsn1: (TS22, RNA in situ) PMID:14681479
- Csnk2a1: (TS22, RNA in situ) PMID:14681479
- Ptprt: (TS22, RNA in situ) PMID:14681479; (TS22, RNA in situ) PMID:17953485
- 9130024F11Rik: (TS22, RNA in situ) PMID:14681479; (TS22, RNA in situ) PMID:17953485
- Pfkm: (TS22, RNA in situ) PMID:14681479
- Nos3: (TS22, RNA in situ) PMID:14681479
- Map4k3: (TS22, RNA in situ) PMID:14681479
- Pip5k1a: (TS22, RNA in situ) PMID:14681479
- Reln: (TS22, RNA in situ) PMID:9182958; (TS22, RNA in situ) PMID:14681479
- Dpysl2: (TS22, RNA in situ) PMID:14681479
- Pold1: (TS22, RNA in situ) PMID:14681479
- Acot2 (acyl-CoA thioesterase 2): (TS22, RNA in situ) PMID:14681479
- Map2k2 (mitogen-activated protein kinase kinase 2): (TS22, RNA in situ) PMID:14681479
- Uqcrh: (TS22, RNA in situ) PMID:14681479
- Dusp16 (dual specificity phosphatase 16): (TS22, RNA in situ) PMID:14681479
- Amhr2: (TS28, immunohistochemistry) PMID:26753790
- Inmt: (TS22, RNA in situ) PMID:14681479
- Phc1: (TS22, RNA in situ) PMID:14681479
- Atp6ap1: (TS22, RNA in situ) PMID:14681479
- Fzd6: (TS22, RNA in situ) PMID:14681479
- Cntn3: (TS22, RNA in situ) PMID:14681479
- Mapk6: (TS22, RNA in situ) PMID:14681479
- Gnao1: (TS22, RNA in situ) PMID:14681479
- Cdh13: (TS22, RNA in situ) PMID:14681479; (TS22, RNA in situ) PMID:17953485
- Atp6v1a: (TS22, RNA in situ) PMID:14681479
- Adcy9: (TS22, RNA in situ) PMID:14681479
- App: (TS22, RNA in situ) PMID:14681479
- Ccna2: (TS22, RNA in situ) PMID:14681479
- Per2: (TS22, RNA in situ) PMID:14681479
- Nmnat2: (TS22, RNA in situ) PMID:14681479
- Got1: (TS22, RNA in situ) PMID:14681479
- Col4a1 (collagen, type IV, alpha 1): (TS22, RNA in situ) PMID:14681479
- Sptlc2 (serine palmitoyltransferase, long chain base subunit 2): (TS22, RNA in situ) PMID:14681479
- Atp1a2 (ATPase, Na+/K+ transporting, alpha 2 polypeptide): (TS22, RNA in situ) PMID:14681479
- Eno1: (TS22, RNA in situ) PMID:14681479
- Thra: (TS22, RNA in situ) PMID:14681479
- Ptpru: (TS22, RNA in situ) PMID:14681479
- Pde4dip: (TS22, RNA in situ) PMID:14681479
- Stmn4: (TS22, RNA in situ) PMID:14681479
- Nr4a2: (TS22, RNA in situ) PMID:14681479
- Grik1: (TS22, RNA in situ) PMID:14681479
- Fzd3: (TS22, RNA in situ) PMID:14681479
- Camk2g: (TS22, RNA in situ) PMID:14681479
- Bhlhe22 (basic helix-loop-helix family, member e22): (TS22, RNA in situ) PMID:14681479
- Pde4d: (TS22, RNA in situ) PMID:14681479
- Syne1: (TS22, RNA in situ) PMID:14681479
- Slc6a1: (TS22, RNA in situ) PMID:17953485; (TS22, RNA in situ) PMID:14681479
- Pcdh17: (TS22, RNA in situ) PMID:14681479
- Odc1: (TS22, RNA in situ) PMID:14681479
- Dab1 (disabled 1): (TS22, RNA in situ) PMID:14681479
- Slc39a3: (TS22, RNA in situ) PMID:14681479
- Ehhadh: (TS22, RNA in situ) PMID:14681479
- Cdkn1a: (TS22, RNA in situ) PMID:14681479
- St6galnac5: (TS22, RNA in situ) PMID:14681479
- Calm3: (TS22, RNA in situ) PMID:14681479
- Cdh5: (TS22, RNA in situ) PMID:14681479
- Acat2: (TS22, RNA in situ) PMID:14681479
- Extl3: (TS22, RNA in situ) PMID:14681479
- Gpd2: (TS22, RNA in situ) PMID:14681479
- Hspb7: (TS22, RNA in situ) PMID:14681479
- Pfkfb2: (TS22, RNA in situ) PMID:14681479
- Spast: (TS22, RNA in situ) PMID:14681479
- St3gal1: (TS22, RNA in situ) PMID:14681479
- Ptbp2: (TS22, RNA in situ) PMID:14681479
- Mtcl3: (TS22, RNA in situ) PMID:14681479
- Ywhae (tyrosine 3-monooxygenase/tryptophan 5-monooxygenase activation protein, epsilon polypeptide): (TS22, RNA in situ) PMID:14681479
- Chdh: (TS22, RNA in situ) PMID:14681479
- Cdk5r1: (TS22, RNA in situ) PMID:14681479
- Tubb4a: (TS22, RNA in situ) PMID:14681479
- E2f3: (TS22, RNA in situ) PMID:14681479
- Abat: (TS22, RNA in situ) PMID:14681479
- Ccnd2: (TS22, RNA in situ) PMID:14681479
- Tab2: (TS22, RNA in situ) PMID:14681479
- Atp6v0a1: (TS22, RNA in situ) PMID:14681479
- Chrm3: (TS22, RNA in situ) PMID:14681479
- Sbk1: (TS22, RNA in situ) PMID:14681479
- Tmem50b: (TS22, RNA in situ) PMID:14681479
- Map3k14: (TS22, RNA in situ) PMID:14681479
- Cdh6 (cadherin 6): (TS22, RNA in situ) PMID:14681479
- Aldoc (aldolase C, fructose-bisphosphate): (TS22, RNA in situ) PMID:14681479
- Sv2a: (TS22, RNA in situ) PMID:14681479
- Hspb8: (TS22, RNA in situ) PMID:14681479
- Oprm1: (TS26, RNA in situ) PMID:9502813
- Atp6v0c: (TS22, RNA in situ) PMID:14681479
- Epha7: (TS22, RNA in situ) PMID:14681479
- Polr1d: (TS22, RNA in situ) PMID:14681479
- Ntrk3: (TS22, RNA in situ) PMID:14681479
- Cdh11: (TS22, RNA in situ) PMID:14681479
- Map2k3: (TS22, RNA in situ) PMID:14681479
- Igfbpl1: (TS22, RNA in situ) PMID:14681479; (TS22, RNA in situ) PMID:17953485
- Shroom1: (TS22, RNA in situ) PMID:14681479
- B4galt6 (UDP-Gal:betaGlcNAc beta 1,4-galactosyltransferase, polypeptide 6): (TS22, RNA in situ) PMID:14681479
- Mtmr1: (TS22, RNA in situ) PMID:14681479
- Arx: (TS22, RNA in situ) PMID:17953485; (TS22, RNA in situ) PMID:14681479; 1 more
- Islr2: (TS22, RNA in situ) PMID:14681479
- Dusp1: (TS22, RNA in situ) PMID:14681479
- Lss: (TS22, RNA in situ) PMID:14681479
- B3galnt1: (TS22, RNA in situ) PMID:14681479
- Cntn1: (TS22, RNA in situ) PMID:14681479
- Chrna4: (TS22, RNA in situ) PMID:17953485; (TS22, RNA in situ) PMID:14681479
- Pdk3: (TS22, RNA in situ) PMID:14681479
- Entpd6: (TS22, RNA in situ) PMID:14681479
- Amy1: (TS22, RNA in situ) PMID:14681479
- Mccc1: (TS22, RNA in situ) PMID:14681479
- Usp8: (TS28, immunohistochemistry) PMID:20633544
- Lhx9: (TS22, RNA in situ) PMID:14681479; (TS22, RNA in situ) PMID:17953485
- Ndn: (TS22, RNA in situ) PMID:14681479
- Srpk1: (TS22, RNA in situ) PMID:14681479
- Vps26c: (TS22, RNA in situ) PMID:14681479
- Ldha: (TS22, RNA in situ) PMID:14681479
- Kcnj6: (TS22, RNA in situ) PMID:14681479; (TS22, RNA in situ) PMID:17953485
- Isl1: (TS22, RNA in situ) PMID:14681479
- Npy2r: (TS28, RNA in situ) PMID:9722158
- Ndufs2: (TS22, RNA in situ) PMID:14681479
- Gnrh1: (TS23, immunohistochemistry) PMID:30881290; (TS22, immunohistochemistry) PMID:17959774; 1 more
- Mki67: (TS22, RNA in situ) PMID:14681479
- Mecom: (TS22, RNA in situ) PMID:14681479
- Mgat5: (TS22, RNA in situ) PMID:14681479
- Os9: (TS22, RNA in situ) PMID:14681479
- Rgmb: (TS22, RNA in situ) PMID:15053976; (TS28, RNA in situ) PMID:15053976
- Pde5a: (TS22, RNA in situ) PMID:14681479
- St6gal1: (TS22, RNA in situ) PMID:14681479
- Smpd2: (TS22, RNA in situ) PMID:14681479
- Atp8a1: (TS22, RNA in situ) PMID:14681479
- Tnk2: (TS22, RNA in situ) PMID:16750431
- Cnih2: (TS22, RNA in situ) PMID:14681479
- Ube2g2: (TS22, RNA in situ) PMID:14681479
- Acadsb (acyl-Coenzyme A dehydrogenase, short/branched chain): (TS22, RNA in situ) PMID:14681479
- Adcy3: (TS22, RNA in situ) PMID:14681479
- Gstm5: (TS22, RNA in situ) PMID:14681479
- Acadl: (TS22, RNA in situ) PMID:14681479
- Auts2: (TS22, RNA in situ) PMID:14681479
- Apba2: (TS22, RNA in situ) PMID:14681479
- Sat1: (TS22, RNA in situ) PMID:14681479
- Adcy5: (TS22, RNA in situ) PMID:14681479
- Cdk4 (cyclin dependent kinase 4): (TS22, RNA in situ) PMID:14681479
- Yars1: (TS22, RNA in situ) PMID:14681479
- Cdh10: (TS22, RNA in situ) PMID:14681479
- Slc4a3: (TS22, RNA in situ) PMID:14681479
- Bmp4: (TS22, RNA in situ) PMID:14681479
- Cdh4: (TS22, RNA in situ) PMID:14681479
- Bdh1: (TS22, RNA in situ) PMID:14681479
- Uchl1: (TS22, RNA in situ) PMID:14681479
- Septin5: (TS22, RNA in situ) PMID:14681479
- Tmem176b: (TS22, RNA in situ) PMID:14681479
- Ache: (TS22, RNA in situ) PMID:14681479
- Syne2 (spectrin repeat containing, nuclear envelope 2): (TS22, RNA in situ) PMID:14681479
- Brwd1: (TS22, RNA in situ) PMID:14681479
- Vim: (TS22, RNA in situ) PMID:14681479
- Eno2 (enolase 2, gamma neuronal): (TS22, RNA in situ) PMID:14681479
- Cdk5: (TS22, RNA in situ) PMID:14681479
- Atp2b3: (TS22, RNA in situ) PMID:14681479
- Ccn1: (TS22, RNA in situ) PMID:14681479
- Gabrb2: (TS22, RNA in situ) PMID:14681479; (TS22, RNA in situ) PMID:17953485
- Pcdh9: (TS22, RNA in situ) PMID:14681479
- Gpx6: (TS22, RNA in situ) PMID:14681479
- Ttc3 (tetratricopeptide repeat domain 3): (TS22, RNA in situ) PMID:14681479
- Gria1 (glutamate receptor, ionotropic, AMPA1 (alpha 1)): (TS22, RNA in situ) PMID:17953485; (TS22, RNA in situ) PMID:14681479
- Cdca7: (TS22, RNA in situ) PMID:14681479
- Rbfox1: (TS22, RNA in situ) PMID:21346316
- Chrna2: (TS25, RNA in situ) PMID:25641263; (TS22, RNA in situ) PMID:25641263; 1 more
- Son: (TS22, RNA in situ) PMID:14681479
- Sdhd: (TS22, RNA in situ) PMID:14681479
- Uqcrc1: (TS22, RNA in situ) PMID:14681479
- Hipk2: (TS22, RNA in situ) PMID:14681479
- Itga4: (TS22, RNA in situ) PMID:14681479
- Gab2 (growth factor receptor bound protein 2-associated protein 2): (TS22, RNA in situ) PMID:12819203
- Aco2: (TS22, RNA in situ) PMID:14681479
- Ephb2: (TS22, RNA in situ) PMID:14681479
- Sim2: (TS24, RNA in situ) PMID:8812055
- Bco1: (TS22, RNA in situ) PMID:14681479
- Kif11 (kinesin family member 11): (TS22, RNA in situ) PMID:14681479
- Idh3a: (TS22, RNA in situ) PMID:14681479
- Slc18a2: (TS22, RNA in situ) PMID:14681479
- Slc20a1: (TS22, RNA in situ) PMID:14681479
- Trim9: (TS22, RNA in situ) PMID:14681479; (TS22, RNA in situ) PMID:17953485
- Nuf2: (TS22, RNA in situ) PMID:14681479
- Ulk2: (TS22, RNA in situ) PMID:14681479
- Vamp2 (vesicle-associated membrane protein 2): (TS22, RNA in situ) PMID:14681479
- Mif: (TS22, RNA in situ) PMID:14681479
- Ano1: (TS22, RNA in situ) PMID:14681479
- Trappc10: (TS22, RNA in situ) PMID:14681479
- Elfn1: (TS28, immunohistochemistry) PMID:25047565
- Rcan1: (TS22, RNA in situ) PMID:14681479
- Chat: (TS24, immunohistochemistry) PMID:25641263; (TS25, immunohistochemistry) PMID:25641263; 3 more
- Wt1 (WT1 transcription factor): (TS22, RNA in situ) PMID:14681479
- Aff4: (TS22, RNA in situ) PMID:14681479
- Gab1: (TS22, RNA in situ) PMID:12819203
- Nrip1: (TS22, RNA in situ) PMID:14681479
- Calb2: (TS22, RNA in situ) PMID:14681479; (TS22, RNA in situ) PMID:17953485
- Suox: (TS22, RNA in situ) PMID:14681479
- Hk1: (TS22, RNA in situ) PMID:14681479
- Slc6a17: (TS22, RNA in situ) PMID:14681479
- Cyp51: (TS22, RNA in situ) PMID:14681479
- Pisd: (TS22, RNA in situ) PMID:14681479
- Dld: (TS22, RNA in situ) PMID:14681479
- Ets1: (TS22, RNA in situ) PMID:14681479
- Anpep: (TS22, RNA in situ) PMID:14681479
- Slc38a10: (TS22, RNA in situ) PMID:14681479
- Ndufa13: (TS22, RNA in situ) PMID:14681479
- Bach1: (TS22, RNA in situ) PMID:14681479
- Bmi1: (TS22, RNA in situ) PMID:14681479
- Aqp4: (TS25, immunohistochemistry) PMID:24915007; (TS26, immunohistochemistry) PMID:24915007; 2 more
- Pmel: (TS22, RNA in situ) PMID:14681479
- Pgm2l1: (TS22, RNA in situ) PMID:14681479
- Ctnna1: (TS22, RNA in situ) PMID:14681479
- Cdh2: (TS22, RNA in situ) PMID:14681479
- Gucy1a1: (TS22, RNA in situ) PMID:14681479
- Tenm2: (TS22, RNA in situ) PMID:17953485; (TS22, RNA in situ) PMID:14681479
- Mthfd2: (TS22, RNA in situ) PMID:14681479
- Dpysl4: (TS22, RNA in situ) PMID:14681479
- Hk2: (TS22, RNA in situ) PMID:14681479
- Nkx2-1: (TS23, RT-PCR) PMID:23018676
- Slc22a17: (TS22, RNA in situ) PMID:14681479
- Lmo2: (TS22, RNA in situ) PMID:14681479
- Slc2a12 (solute carrier family 2 (facilitated glucose transporter), member 12): (TS22, RNA in situ) PMID:14681479
- Epha8: (TS22, RNA in situ) PMID:14681479
- Syt4: (TS22, RNA in situ) PMID:14681479
- Abcg4: (TS22, RNA in situ) PMID:14681479
- Itga3: (TS22, RNA in situ) PMID:14681479
- Scg2: (TS22, RNA in situ) PMID:14681479
- Sema3a: (TS22, RNA in situ) PMID:14681479
- Srgap3: (TS22, RNA in situ) PMID:14681479
- Dtx1: (TS22, RNA in situ) PMID:17953485; (TS22, RNA in situ) PMID:14681479
- Cox5a: (TS22, RNA in situ) PMID:14681479
- Kifc2: (TS22, RNA in situ) PMID:14681479
- Gad2: (TS22, RNA in situ) PMID:17953485; (TS22, RNA in situ) PMID:14681479
- Prkacb: (TS22, RNA in situ) PMID:14681479
- Hmbs: (TS22, RNA in situ) PMID:14681479
- Ddc: (TS22, RNA in situ) PMID:14681479
- Ide: (TS22, RNA in situ) PMID:14681479
- E4f1: (TS22, RNA in situ) PMID:14681479
- Rxrg: (TS22, RNA in situ) PMID:14681479
- Fuca2: (TS22, RNA in situ) PMID:14681479
- Rasgrf1: (TS22, RNA in situ) PMID:14681479; (TS22, RNA in situ) PMID:17953485
- Gcat: (TS22, RNA in situ) PMID:14681479
- Mboat7: (TS22, RNA in situ) PMID:14681479
- Lrp5: (TS22, RNA in situ) PMID:14681479
- Acad9: (TS22, RNA in situ) PMID:14681479
- Slc31a1: (TS22, RNA in situ) PMID:14681479
- Ctps2: (TS22, RNA in situ) PMID:14681479
- Gap43: (TS23, immunohistochemistry) PMID:12106019; (TS23, RNA in situ) PMID:12106019; 2 more
- Lhx3: (TS22, RNA in situ) PMID:14681479
- Prdx1: (TS22, RNA in situ) PMID:14681479
- Pde3a: (TS22, RNA in situ) PMID:14681479
- Onecut3: (TS22, RNA in situ) PMID:14681479
- Fgfr1: (TS22, RNA in situ) PMID:14681479
- Hmgn1: (TS22, RNA in situ) PMID:14681479
- Etv6: (TS22, RNA in situ) PMID:14681479
- Adcy8: (TS22, RNA in situ) PMID:14681479; (TS22, RNA in situ) PMID:17953485
- Arhgap32 (Rho GTPase activating protein 32): (TS22, RNA in situ) PMID:12819203
- Dlx6: (TS22, RNA in situ) PMID:14681479
- Ptprm: (TS22, RNA in situ) PMID:14681479
- Asb4: (TS22, RNA in situ) PMID:14681479
- Bcan: (TS22, RNA in situ) PMID:14681479; (TS22, RNA in situ) PMID:17953485
- Psat1: (TS22, RNA in situ) PMID:14681479
- Sim1: (TS24, RNA in situ) PMID:8812055
- Ywhag: (TS22, RNA in situ) PMID:14681479
- Jun: (TS22, RNA in situ) PMID:14681479
- Parvb: (TS22, RNA in situ) PMID:14681479
- Acly: (TS22, RNA in situ) PMID:14681479
- Pds5b: (TS22, RNA in situ) PMID:14681479
- Ctnnb1: (TS22, RNA in situ) PMID:14681479
- Atp6v1d: (TS22, RNA in situ) PMID:14681479
- Nfix: (TS22, RNA in situ) PMID:14681479
- Gabrb1: (TS22, RNA in situ) PMID:14681479; (TS22, RNA in situ) PMID:17953485
- Lrrc3: (TS22, RNA in situ) PMID:14681479
- Tmem131l: (TS22, RNA in situ) PMID:17953485; (TS22, RNA in situ) PMID:14681479
- Fgf13: (TS22, RNA in situ) PMID:14681479
- Prkag2: (TS22, RNA in situ) PMID:14681479
- Hap1: (TS22, RNA in situ) PMID:18799476; (TS22, RNA in situ) PMID:14681479
- Arid1b: (TS22, RNA in situ) PMID:14681479
- Adcy1 (adenylate cyclase 1): (TS22, RNA in situ) PMID:14681479
- Wars2: (TS22, RNA in situ) PMID:14681479
- Ca2: (TS22, RNA in situ) PMID:14681479
- Podxl: (TS22, RNA in situ) PMID:14681479
- Sdha: (TS22, RNA in situ) PMID:14681479
- Hagh: (TS22, RNA in situ) PMID:14681479
- Gja1: (TS22, RNA in situ) PMID:14681479
- Fth1: (TS22, RNA in situ) PMID:14681479
- Cmas: (TS22, RNA in situ) PMID:14681479
- Pgrmc1: (TS22, RNA in situ) PMID:14681479
- Anp32a: (TS22, RNA in situ) PMID:14681479
- Plxnc1: (TS22, RNA in situ) PMID:14681479; (TS22, RNA in situ) PMID:17953485
- Efna5: (TS22, RNA in situ) PMID:14681479
- Ndufs1 (NADH:ubiquinone oxidoreductase core subunit S1): (TS22, RNA in situ) PMID:14681479
- B3gat2: (TS22, RNA in situ) PMID:14681479
- Fdft1: (TS22, RNA in situ) PMID:14681479
- Col18a1: (TS22, RNA in situ) PMID:14681479
- Pde7a: (TS22, RNA in situ) PMID:14681479
- Csrp1: (TS22, RNA in situ) PMID:14681479
- Nkx2-4: (TS22, RNA in situ) PMID:14681479
- Ggt7: (TS22, RNA in situ) PMID:14681479
- B4galnt1: (TS22, RNA in situ) PMID:14681479
- Cnr1: (TS22, RNA in situ) PMID:14681479
- Efnb3: (TS22, RNA in situ) PMID:14681479; (TS22, RNA in situ) PMID:17953485
- Samd3: (TS22, RNA in situ) PMID:14681479; (TS22, RNA in situ) PMID:17953485
- Igf2: (TS22, RNA in situ) PMID:14681479
- Dlx2: (TS22, RNA in situ) PMID:14681479
- Pafah1b1: (TS22, RNA in situ) PMID:14681479
- Cask: (TS22, RNA in situ) PMID:14681479
- Por: (TS22, RNA in situ) PMID:14681479
- Atp6v1g1: (TS22, RNA in situ) PMID:14681479
- Mef2c: (TS22, RNA in situ) PMID:14681479
- Dlst: (TS22, RNA in situ) PMID:14681479
- Meis2: (TS22, RNA in situ) PMID:14681479
- Satb1: (TS22, RNA in situ) PMID:14681479
- Pip5k1c: (TS22, RNA in situ) PMID:14681479
- Pak1: (TS22, RNA in situ) PMID:14681479
- Pfkfb3: (TS22, RNA in situ) PMID:14681479
- Ube4b: (TS22, RNA in situ) PMID:14681479
- Pfkp: (TS22, RNA in situ) PMID:14681479
- Wnt8a (WNT family member 8A): (TS22, RNA in situ) PMID:14681479
- Mmp15: (TS22, RNA in situ) PMID:14681479
- Idh1: (TS22, RNA in situ) PMID:14681479
- Adar: (TS22, RNA in situ) PMID:14681479
- Rtn2: (TS22, RNA in situ) PMID:14681479
- Rpp25: (TS22, RNA in situ) PMID:14681479
- Fgf12: (TS22, RNA in situ) PMID:14681479
- Ube3c: (TS22, RNA in situ) PMID:14681479
- Plod1: (TS22, RNA in situ) PMID:14681479
- Cpe: (TS22, RNA in situ) PMID:14681479
- Lalba: (TS22, RNA in situ) PMID:14681479
- Dlx1: (TS22, RNA in situ) PMID:14681479
- Rgma: (TS28, RNA in situ) PMID:15053976
- Pcsk1n: (TS22, RNA in situ) PMID:14681479
- Ctnna2: (TS22, RNA in situ) PMID:14681479
- Ntrk1: (TS28, RNA in situ) PMID:24270184
- Mtmr7: (TS22, RNA in situ) PMID:14681479
- Prmt2: (TS22, RNA in situ) PMID:14681479
- Lhx2 (LIM homeobox protein 2): (TS22, RNA in situ) PMID:14681479; (TS22, RNA in situ) PMID:17953485
- Cnih1: (TS22, RNA in situ) PMID:14681479
- Homer1: (TS22, RNA in situ) PMID:14681479
- Dusp14: (TS22, RNA in situ) PMID:14681479
- Calcb: (TS22, RNA in situ) PMID:14681479
- Dnajc16: (TS22, RNA in situ) PMID:14681479
- Mlycd (malonyl-CoA decarboxylase): (TS22, RNA in situ) PMID:14681479
- Dlk1 (delta like non-canonical Notch ligand 1): (TS22, RNA in situ) PMID:14681479
- Bub1: (TS22, RNA in situ) PMID:14681479
- Cnih3: (TS22, RNA in situ) PMID:14681479
- Pik3r3: (TS22, RNA in situ) PMID:14681479
- Mapk8ip2: (TS22, RNA in situ) PMID:14681479
- Tacr1: (TS22, RNA in situ) PMID:14681479
- Tkt: (TS22, RNA in situ) PMID:14681479
- Mageh1: (TS22, RNA in situ) PMID:14681479
- Stk25 (serine/threonine kinase 25 (yeast)): (TS22, RNA in situ) PMID:14681479
- Lmo1: (TS22, RNA in situ) PMID:14681479
- Sema3c: (TS22, RNA in situ) PMID:14681479
- Polr3k: (TS22, RNA in situ) PMID:14681479
- Cfap410: (TS22, RNA in situ) PMID:14681479
- Notch3: (TS22, RNA in situ) PMID:14681479
- Paxbp1: (TS22, RNA in situ) PMID:14681479
- Dgkg: (TS22, RNA in situ) PMID:14681479
- Ube3b: (TS22, RNA in situ) PMID:14681479
- Man2b1: (TS22, RNA in situ) PMID:14681479
- Cbr1: (TS22, RNA in situ) PMID:14681479
- Kdm1b: (TS22, RNA in situ) PMID:14681479

Structure: basal forebrain
Identifier: EMAPA:35164
Parent terms: part of telencephalon
Child terms with annotated genes: basal magnocellular complex (3); anterior entopeduncular area (3)
